# IRE1-RACK1-PP2A complex

Organism: Gallus gallus
Source: Gene Ontology annotations
Aspect: cellular component
Evidence codes: IEA electronic annotation

A protein complex consisting of IRE1 (Inositol-requiring enzyme-1), RACK1 (Receptor of activated protein kinase C 1, GNB2L1) and PP2A (protein phosphatase 2A). RACK1 acts as an adaptor to bridge an interaction between IRE1 and PP2A.

Genes annotated directly (2):
- ERN1 (endoplasmic reticulum to nucleus signaling 1): part of, IEA
- RACK1 (receptor for activated C kinase 1): part of, IEA

Identifier: GO:1990630
Parent terms: is a protein-containing complex
